GO term: glutamate receptor activity
Species: Danio rerio
Database: Gene Ontology annotations
Description: Combining with glutamate and transmitting the signal from one side of the membrane to the other to initiate a change in cell activity.
Identifier: GO:0008066
Parent terms: is a transmembrane signaling receptor activity
Child terms with annotated genes: glutamate-gated receptor activity (27); G protein-coupled glutamate receptor activity (4)
Aspect: molecular function
Evidence codes: IBA biological aspect of ancestor; IEA electronic annotation

Genes annotated directly (2):
- grin3ba (glutamate ionotropic receptor NMDA type subunit 3B a): enables, IBA
- grin3bb (glutamate ionotropic receptor NMDA type subunit 3B b): enables, IBA

Genes annotated directly: enables, IEA (4):
grm1a grm1b grm2a grm5a

Further genes annotated to more specific terms (26):
gria3b, grik4, grin2bb, grin2ba, si:ch211-264f5.8, grid1a, grin3a, grin2aa, grin2cb, si:ch211-251b21.1, grik3, grik2, grik5, grin2db, grin2ca, grik6, grik1b, grin2da, grid1b, grm6b, grin1b, grin2ab, gria2a, grid2, grik1a,
grin1a
